Organism: Drosophila melanogaster
Source: TransmiR v3, ChIP-seq

Level 1: binding at a predicted promoter (140):
- dme-mir-4980
- dme-mir-14
- dme-mir-311
- dme-mir-4911
- dme-mir-278
- dme-mir-4953
- dme-mir-4915
- dme-mir-92b
- dme-mir-1006
- dme-mir-10
- dme-mir-2281
- dme-mir-4954
- dme-mir-4968
- dme-mir-4967
- dme-mir-986
- dme-mir-193
- dme-mir-7
- dme-mir-4943
- dme-mir-2492
- dme-mir-92a
- dme-let-7
- dme-mir-1016
- dme-mir-305
- dme-mir-3644
- dme-mir-4919
- dme-mir-13b-2
- dme-mir-1010
- dme-mir-276a
- dme-mir-11182
- dme-mir-4955
- dme-mir-4969
- dme-mir-2498
- dme-mir-991
- dme-mir-4940
- dme-mir-982
- dme-mir-275
- dme-mir-11
- dme-mir-970
- dme-mir-318
- dme-mir-9372
- dme-mir-4987
- dme-mir-9370
- dme-mir-9375
- dme-mir-4948
- dme-mir-4984
- dme-mir-996
- dme-mir-9388
- dme-mir-1015
- dme-mir-4910
- dme-mir-9384
- dme-mir-992
- dme-mir-4957
- dme-mir-4944
- dme-mir-9382
- dme-mir-2535b
- dme-mir-9380
- dme-mir-100
- dme-mir-4972
- dme-mir-967
- dme-mir-4951
- dme-mir-2a-2
- dme-mir-12
- dme-mir-998
- dme-mir-313
- dme-mir-2b-2
- dme-mir-9378
- dme-mir-3641
- dme-mir-2501
- dme-mir-310
- dme-mir-4971
- dme-mir-4912
- dme-mir-306
- dme-mir-1009
- dme-mir-966
- dme-mir-4958
- dme-mir-4978
- dme-mir-2489
- dme-mir-1013
- dme-mir-33
- dme-mir-4917
- dme-mir-1003
- dme-mir-4965
- dme-mir-4961
- dme-mir-994
- dme-mir-2283
- dme-mir-9379
- dme-mir-3645
- dme-mir-988
- dme-mir-4909
- dme-mir-4985
- dme-mir-4962
- dme-mir-184
- dme-mir-2b-1
- dme-mir-4942
- dme-mir-308
- dme-mir-125
- dme-mir-375
- dme-mir-4956
- dme-mir-9374
- dme-mir-9c
- dme-mir-8
- dme-bantam
- dme-mir-4913
- dme-mir-9371
- dme-mir-283
- dme-mir-4977
- dme-mir-995
- dme-mir-3642
- dme-mir-2a-1
- dme-mir-3643
- dme-mir-303
- dme-mir-9377
- dme-mir-1012
- dme-mir-2495
- dme-mir-279
- dme-mir-282
- dme-mir-190
- dme-mir-980
- dme-mir-304
- dme-mir-1000
- dme-mir-965
- dme-mir-2491
- dme-mir-79
- dme-mir-4975
- dme-mir-4960
- dme-mir-281-2
- dme-mir-999
- dme-mir-2497
- dme-mir-281-1
- dme-mir-9b
- dme-mir-4974
- dme-mir-312
- dme-mir-997
- dme-mir-2493
- dme-mir-4949
- dme-mir-4964
- dme-mir-2279
- dme-mir-263a
- dme-mir-4952
- dme-mir-1007

Transcription factor: Cdc6 (Cell division cycle 6)
